Organism: Rattus norvegicus
Source: Rat Genome Database disease ontology annotations
Evidence codes: IEP expression pattern; IMP mutant phenotype; ISO sequence orthology

Genes annotated directly (15):
- Ccl1 (C-C motif chemokine ligand 1): ISO from CTD PMID:10385480
- Ccl2 (C-C motif chemokine ligand 2): ISO from CTD PMID:10385480
- Cyp2d4 (cytochrome P450, family 2, subfamily d, polypeptide 4): ISO from CTD PMID:19814645
- Cd46 (CD46 molecule): ISO from ClinVar
- Thbs1 (thrombospondin 1): ISO from CTD PMID:16005714
- Clcn5 (Cl-/H+ antiporter 5): ISO from ClinVar
- Alb (albumin): ISO from CTD PMID:10916085
- Ren (renin): ISO from ClinVar
- Rnls (renalase, FAD-dependent amine oxidase): IEP PMID:24022426
- Ccl7 (C-C motif chemokine ligand 7): IEP PMID:10385480; ISO from CTD PMID:10385480
- Crp (C-reactive protein): ISO from CTD PMID:17014549 | onset, ISO PMID:21383672
- Xdh (xanthine dehydrogenase): IMP PMID:15933230
- Ngf (nerve growth factor): ISO from CTD PMID:16889433
- Dcn (decorin): ISO from CTD PMID:16005714
- Ccl11 (C-C motif chemokine ligand 11): ISO PMID:21952467

Further genes annotated to more specific terms (33):
Fan1 RT1-Ba Ace Shank3 Apoa1 Calca Alx4 Cfb Il3 Rbp4 Tp53 Cxcr1 Bmp7 Pgf Tlr4 Edn1 Set Retn Hmox1 Tlr2 Nfe2l2 Hnf1b Ambp Cyb5a RT1-Db1
Cxcr2 RT1-Bb B2m Eps8 Pim1 Il1rn Muc1 Tlr1

Disease: interstitial nephritis
Inflammation of the interstitial tissue of the kidney. This term is generally used for primary inflammation of KIDNEY TUBULES and/or surrounding interstitium. For primary inflammation of glomerular interstitium, see GLOMERULONEPHRITIS. Infiltration of the inflammatory cells into the interstitial compartment results in EDEMA, increased spaces between the tubules, and tubular renal dysfunction.
Identifier: DOID:1063
Synonyms: interstitial nephritides; renal tubulo-interstitial disease; tubulointerstitial nephritides; tubulointerstitial nephritis
Parent terms: is a nephritis
Child terms with annotated genes: karyomegalic interstitial nephritis (1); pyelonephritis (22); Balkan nephropathy (1); Chronic Tubulointerstitial Nephropathy (4); Megalocytic Interstitial Nephritis (1); Tubulointerstitial Nephritis and Uveitis (5); Acute Tubulointerstitial Nephritis (4); Granulomatous Interstitial Nephritis (1)
